Tetradesmus obliquus: curated Gene Ontology annotations
Source: UniProt-GOA
Evidence codes: NAS non-traceable author statement

serine-type endopeptidase activity (molecular function, GO:0004252)
- ctpA (C-terminal processing peptidase, chloroplastic): enables, NAS PMID:9252339
